# NCIH841

Organism: Homo sapiens
Source: Harmonizome dataset CCLE Cell Line Gene Expression Profiles
Set type: cell line
Association: gene-cell line associations by differential expression of gene across cell lines
Measurement: gene expression by microarray

disease: carcinoma; variant small cell lung cancer (lung primary) (Cell Line Ontology, CLO_0008122)

High expression (354):
NR2E1, DDX43, GPS2, CCDC42, LINC01551, DVL2, TRMT2B, ZBTB4, ARMCX5, CENPI, C6orf118, ALDH7A1, ACADVL, PHF23, TAF6, SUN3, ART5, IFT74, BEX3, VTA1, APOOL, LIN9, PSMD10, KIAA0753, AP4M1,
FAM199X, NEURL4, GPRASP1, TCEAL4, GMNC, CCDC158, GAP43, IHO1, MTAP, CEP162, KCTD11, DIAPH2, DPPA2, SPATA6, DPEP3, KCNIP4, ARMCX5-GPRASP2, CFAP206, RIC8B, ENC1, LINC00540, MAP2, TCEAL1, HGC6.3, MAS1,
RIBC1, ZMYND10, ZMYM3, SLF1, KCNH5, TAOK1, SLC7A10, GPRASP3, MAMSTR, ARL2, ELP5, ALG13, CCDC87, MID1, PNLDC1, PACRG, CDIN1, RPS6KA6, PRTG, CIMAP3, ZNF876P, CHST7, RSPH9, LRRC73, ORC3,
HIP1, LOC100505666, FIGN, C17orf75, LOC286437, VPS33A, TCEAL9, TRIM37, IQUB, CKAP5, CHM, PIMREG, DRC1, LOC100505942, ANKRD45, DLGAP5, TMEM256, FGF11, WDR54, ERCC6L, KIF4A, ADGRL2, ARMCX4, NUP205, WNK3,
STGC3, RHOT1, RFX4, MYO16, IPO11, ZXDA, DNAAF5, MAGEE2, CYP2E1, MED11, CSTF2, RNFT1, PLEKHG1, TAF7L, CHD5, C17orf100, SNX14, FOXG1, RAPGEF2, FXR2, POPDC1-AS1, ELFN1, CWC27, TCTN2, FAM9C,
ODAD1, RPS6KB1, NLN, TMEM144, B9D1, WRAP53, COLGALT2, SOX2, KRABD2, EFHC2, KPNA6, ARID5B, UBE4B, SKIDA1, RSPO3, HBQ1, MYO15A, MGC45800, ZNF608, NLRX1, PALM3, PLCXD1, ABHD15, CTCFL, RPA1,
OR3A1, PLK5, USP51, TES, WASL, TEK, SNX3, HEY1, DNAH14, WDR13, ZNF233, ZNF781, APBB2, LOC100128840, HSPA1L, ZFP2, LOC285819, OSCP1, ASCL3, GABARAP, FBXO15, ZSCAN21, HDX, TMEM266, NRBP1,
ADSS1, HCCS, YBX2, PDE6B, SFRP4, STX8, TUBD1, SGCG, ARG2, CFAP96, RSPH3, SCRN1, SAT2, APLP1, CCDC92, MIF4GD, PSMD1, CIT, SLC38A4, MYH10, FAM222B, LDHAL6A, LCA5, KRT38, KLHL12,
TMEM221, TP53, DOCK1, ANKRD34A, SGK1, ZMAT1, SPMIP2, KCNIP2, TGIF1, SEPTIN7, SYPL2, TRIP12, PURG, CCDC140, RNF187, GLI1, KCNA6, CAND2, DCAF6, HYDIN, FAM182B, MYOM1, FAM161A, GPX5, DHX57,
KIF25-AS1, MPDU1, NCAPG2, GALNT11, TBC1D32, NDRG3, CFAP74, NEXMIF, TXNDC17, CEP112, KIF17, CRY1, EID3, RUFY2, SENP3, PSMD11, CCDC8, NUP155, CCNB3, ZNF560, HBP1, DPCD, CCL16, AKIRIN1, KLF14,
C7orf57, ECEL1, CASP9, ZNF711, LOC100507547, SUZ12, RAB42, ZFP64, KCNQ2, TNFSF12, FOCAD, MSH6, PNMA8A, B3GNT1, IFT22, NIPSNAP2, TTK, C3orf18, ERAL1, RERE, MTOR, GALNT17, NR2F1, FBXO6, CLEC4F,
GALNT16, CLPTM1L, SNRNP40, PUS7, MSH4, CLDN6, ADAM11, PLEKHA8, ALDH1A1, CENPH, TEX15, EIF2B4, IDH1-AS1, LINC01816, D21S2088E, RDM1, ZC3HC1, ZNF780A, CLSPN, AGBL2, SLC25A35, CYP26B1, GAREM2, HERPUD2, ABI2,
ZNF891, ANKIB1, COX6A2, SFTA1P, OCA2, ZNF786, DNAH6, KPNA5, SMO, FGF10, SCGB2B2, MIR1915HG, GCK, ZNF570, FKBP1B, MAK, PHYH, OR3A2, KLHL7, CSTPP1, GLA, ARNT, ZFHX2, TPR, VAMP7,
CHRNB1, TPTE, ZSCAN23, RAD50, CDC23, NPAS3, HSPA4, MS4A5, INGX, IFT88, TNPO3, SLIT2, CNFN, FBXO36, ACACB, ALDH8A1, ARB2A, FSIP1, LOC148696, PDZD11, TEDDM1, HABP4, WDHD1, PPID, IARS2,
OPN1SW, DLGAP1, CDO1, TDRD9

Low expression (167):
CMC4, BRCC3, FAM110D, GPR37L1, TUBA3C, TNXB, H4C13, HERPUD1, TANK, CST1, DDA1, IRAK1, PPP1R2C, PHC3, CCDC152, PKNOX1, RNF113A, LRRC14, F8, LINC00323, H4C8, MYNN, MIOX, MTDH, SERP1,
KL, MYLIP, GALR2, KCNJ2-AS1, SOAT2, RGS7BP, UBALD2, SERPINA10, SPMAP1, MSC, DPP7, MTCP1, ANKRD10, SLC25A25, KRT10, PRG2, COQ4, LOC284661, DRG2, POU2AF3, DMRTA1, RPL22L1, SHMT2, MFNG, RNF114,
UTP23, AANAT, MYH8, UBD, BAG1, GORASP2, KISS1, INSIG2, P2RX3, ELAC2, POU4F3, METTL26, LYG1, P2RX7, ZNF251, ENOX2, ALPK1, DERL1, STK40, SAP18, NMD3, TTC19, GADD45A, SMARCA2, TMEM38B,
TSSK2, RNF126P1, PNPO, NLRP13, RRS1, ADAM33, CARD9, CYTIP, GPT, SETD7, MTMR6, PRB1, C8orf76, PILRA, ECE2, REXO4, B3GALT5, PPIF, BDNF-AS, BPIFB1, RBM18, GJD4, ETV2, DUSP7, PIGL,
LOC100506459, LOC100132891, IGHV2-5, C8orf33, COG3, CEMP1, PSCA, UBAP1L, CTAGE11P, KLRC3, SEC61A1, ALG5, POLN, ABCA12, PREX2, AKAP10, UTP14A, CRLS1, ALDOA, BBX, EAF1, PDE6C, TRPM1, ORMDL3, CEBPB,
LTC4S, CCDC61, SNORA68, RWDD2B, HRCT1, KRT10-AS1, TAPT1, CCDC102B, LINC00102, XBP1, SUSD2, MT1G, IFT46, TASP1, NCLN, VRTN, TCAP, PTK2B, GSDMD, PIM3, COMT, TFF2, CAPS, SAT1, RNF41,
CLHC1, SGF29, ETS2, EOLA2, SRSF8, CALML4, EEF1AKMT1, FRMD7, CCNL1, NFIL3, TPT1, TPRA1, SNHG29, PPP3CA-DT, CASP4, TASL, RETN
